Field CA1, stratum pyramidale
Mus musculus, Enrichr library Allen Brain Atlas

Set type: genes expressed above or below the brain average in a brain structure
Resource: http://www.brain-map.org/

Up-regulated or higher (301):
Bmp4, Trarg1, Matn2, Ksr1, Npr3, Zfp706, Tns3, Ubxn4, Tmem167b, Zfp182, Iqgap2, Dzip3, Ptpru, OR13C8, Cnih3, Extl1, Epn2, Runx2, Gse1, Zhx1, Otub2, Slc35f5, Doc2b, Tbc1d19, Agbl4,
Man1a, Ar, Flad1, Chrd, Xkr7, Tnrc6c, Nadk, Yme1l1, Fbn2, Dio3, Srsf10, Usp25, Sinhcaf, Gnptab, Srsf7, Sfrp4, Pcdha10, Zfp281, Ndst3, Sh3rf1, Gnaq, Gpt2, Ensa, Ash1l, Sstr4,
Grin2a, Drd5, ZNF226, Kctd6, Lpl, Slc39a1, Atp13a3, Tgfb2, Elfn2, Cpsf4, Tfr2, Tut7, Numbl, Mrpl11, Fibcd1, Btbd9, Dock4, Arid1b, Abi1, Pfn1, Dusp6, Slc36a2, Kpna3, Spink8, Skic8,
Cldn9, Cdh11, Nudt14, Mak16, Slc9a4, Shisa6, Rcvrn, Zc3h14, Aasdh, Clock, Ucma, Dstn, Tmem150c, Chst8, Traip, Thbs3, Ntrk3, Ncor1, KIAA0247, Klhl3, Fbrsl1, Rrs1, Thpo, Arpc5, ZNF189,
Akap13, Nr3c2, Arhgap39, Ctsg, Prpf39, Cbl, Myo9b, Aph1a, Slc8a1, Dyrk2, Atxn7l1, Zhx3, Fsd1l, Ivd, Exoc6b, Chka, Zfp277, Stim2, Cnih2, Ros1, Tcf4, Dars1, Ern2, Tbc1d1, Cdc25b,
Zbtb20, Ncbp1, Sipa1l3, Gabra2, Slc4a7, Unc5a, Ptprg, Col4a1, Ywhab, Septin9, Ak4, Tnr, Gpr161, Pole4, Dnase1l2, Trim2, Cd40, Brd9, Slc9a2, Cttn, Trpm6, Egln2, Thbs4, Zfp846, Gabra5,
Actr3, ZNF648, Zbtb16, Cpt1c, Morc3, Zdhhc23, Zeb2, Cebpa, Fam149b, Slc1a1, Htr1a, Rbm22, Ociad2, Fbxl18, Zdhhc7, Cfap100, Epha7, Sh3bp4, Zdhhc2, Hunk, Ppp1r15b, Galntl6, Apbb1ip, Ngf, Sh3bp5,
Pip5k1b, Ferry3, Rgs14, Rab26, Txndc15, Arhgap12, Arf3, Pkp2, Syt17, Ust, Golm2, Gpkow, Ptges3l, Glis1, Kcnj6, Gdf5, Luzp2, Pde1a, Msrb2, Rab8b, Crim1, Ube2g2, Cd8a, Arl15, Slc35a4,
KIAA2022, Ltbp4, Thra, Tspan13, Raver2, Mapk7, Ltn1, Srp14, Zer1, Efna1, Lyar, Esyt2, Gpd2, Mpv17, Ppp1r10, Ulk4, Akirin1, Vamp4, Osbpl11, Ptx3, Pcdh19, Prkag2, Ipo11, Ccn3, Plxna1, Efna3,
Galnt17, Ptpdc1, Cyp8b1, Elk1, Nr4a3, Wrap53, Tex10, Camta2, Dtx4, Fbln2, ZNF280B, Rbm6, Gng10, Foxn2, Mchr1, Ddx55, Rock1, Dhx33, Podnl1, Myadm, Cog5, Mtmr1, Tomm34, Rbm14, Mmd2,
Efhb, Tle1, Mylip, Foxn4, Adcy9, Entrep2, Osbpl6, Zranb3, Mphosph6, Camk1g, Grp, Ift56, Eif2ak3, Rnft2, Trpc4, Dab1, Pcdh20, Foxg1, Hes1, Bcl11a, Yipf3, Klk8, Nmt1, Yeats2, Dscaml1,
Qsox2, Neurod6, Ptov1, Pibf1, Rchy1, Setd4, Fbxo41, Tfdp1, Itga4, Alox12b, Fem1a, Gtf3c2, Zfp462, Rbm45, 4833439L19Rik, Lct, Sema3e, Dr1, Pde11a, Nkain2, Lats2, Cacng8, Lmo1, Eml3, Qtrt1

Down-regulated or lower (300):
A2m Aanat Abcc12 Abhd4 Acer3 Acsbg1 Adam11 Adam30 Adamts10 Adcyap1 Adgre5 Adora3 Ahnak Akap12 Als2cl Amy2b Ankfn1 Ankrd24 Ankrd34c Ankrd55 Anxa5 Apln Arhgap36 Arhgef15 Arhgef40
Armcx6 Atoh1 Avil Bean1 Blvra Bmx Bpifa1 Bpifa3 C16ORF54 C6ORF118 Cacna2d2 Cacng4 Calb2 Camk2d Carns1 Cavin4 Ccno Ccr2 Ccr6 Cd48 Cd74 Cdh23 Cdhr2 Cfh Cideb
Cited1 Clcn5 Clec10a Col15a1 Cp Cpxm1 Crabp1 Creb3l1 Crispld2 Ctnna3 Ctnnal1 CYP2J2 Cyp39a1 Dck Ddc Dhrs13 Dna2 Dnajc19 Dpy19l4 Ece2 Edil3 Efemp1 Efhd1 Elmo1 Elmo3
En2 Entpd2 Entpd3 Esrrg Esyt1 F2r Fads6 FAM127A Fam149a Fam163a Fbxo3 Fbxo36 Fbxw10 Fcgrt Fermt3 Fhdc1 Frrs1 Frs3 Fxyd4 G6pdx Gabrg1 Gabrq Gbe1 Gbx2 Gch1
Gem Gjd4 Gk2 Gkap1 Glb1l Glp1r Glra1 Glra3 Gngt1 Golt1a Gpr139 Gpr141 Gpr153 Gpr6 Gprc5b Gpx3 Grb10 Grid2ip Grin3b Gstcd Hapln2 Hcn2 Hcn3 Hfm1 Hhatl
Hoxb13 Hsf4 Hspa13 Hus1 Igsf3 Ildr1 Immp2l Inpp4b Iqcf1 Irag1 Isl1 Isoc1 Isyna1 Itga2 Itga3 Itgad Itih3 Itih5 Itm2a Kcne5 Kcnh8 Kctd9 Klk6 Krcc1 Krt7
Lef1 Lfng Lhx5 Lilrb4a Lingo4 Lpin1 Lrig1 Lrp2bp Lrtm2 Ltbp3 Ltc4s Ly6g6d Lyz1 Mab21l1 Mageb1 Mapk12 Ebf3 Mavs Meox2 Minar1 Mmel1 Mob3b Mthfd2 Mylk Myo10
Myom2 Nherf2 Myc Nova1 Nrg2 Odf4 Optn Or10q1 Or10v1 Otp P2rx6 P2ry1 Pank2 Pappa Pappa2 Pard6g Pbx3 Pcdha7 Pcolce2 Pcsk6 Pcyt1a Pdgfrl Pdp2 Pgm1 Phactr4
Pip5kl1 Pla2g4a Pla2g6 Plaat1 Plcb4 Plcd4 Plce1 Plcxd2 Pld1 Pld5 Plod1 Ppy Prim1 Prr11 Prune2 Pmp22 Rasa4 Rassf8 Rec8 Ret Rinl Rnd2 Rnf144a Rnf152 Rrad
S1pr2 Samd4 Samhd1 Scaper Selenop SERPINB1 Serpind1 Serpinf1 Serping1 Spp1 Slc10a7 Slc12a3 Slc17a6 Slc18a2 Slc22a2 Slc25a15 Slc25a24 Slc25a31 Slc26a3 Slc28a3 Slc39a14 Slc4a2 Slc6a11 Slc8a3 Snx22
Sox13 Sparc Spats1 Spint4 Sv2c Syt4 Tacr1 Taok2 Tap1 Tapbp Tas1r3 Tbc1d4 Tfpi Th Tigd4 Timp1 Tjp3 Tlr2 Tmc7 Tmem145 Tmem207 Tmem209 Tmtc4 Tnfsf13b Tnip3
Tnnt1 Tns2 Tpcn2 Tspan17 Tspan4 Tspan8 Ttk Ttc34 Ttc39a Ttf2 Txnip Uts2 Vat1 Vat1l Vwa1 Vwa5b2 Vwf Zdhhc19 Zdhhc22 Zfhx3 Zfp276 Zfp521 Zfp618 Zic1 ZNF705A
